Organism: Mus musculus
Source: CellMarker 2.0
Tissue: Sciatic nerve
Condition: normal

Marker genes (2):
- Aif1 (allograft inflammatory factor 1): experiment (PMID 30503141)
- Cd68 (CD68 antigen): experiment (PMID 30503141)

Cell type: Monocyte, Sciatic nerve
Cell Ontology: CL:0000576
Papers: Mesenchymal Precursor Cells in Adult Nerves Contribute to Mammalian Tissue Repair and Regeneration. Cell stem cell 2019 (PMID 30503141)
